PD226877
Homo sapiens, Probes & Drugs

Targets (4):
- ALDH1A1 (aldehyde dehydrogenase 1 family member A1): biochemical pActivity 5.15
- HTT (huntingtin): biochemical pActivity 4.45
- RORC (RAR related orphan receptor C): biochemical pActivity 4.55
- TGR: biochemical pActivity 5.85
